Organism: Homo sapiens
Source: miEAA, miRPathDB GO Biological process mature

microRNAs (1):
hsa-miR-126-5p

microRNA set: regulation of viral release from host cell
